Organism: Homo sapiens
Source: DisGeNET, all sources
Class: Disease or Syndrome

Score below 0.1, mostly text-mined (25):
TGFB1, ACTB, AGT, ANGPT2, BMP7, VPS51, CAPN1, EDN1, F2R, FGF9, GSTP1, IL17A, IL18, CXCL10, KIF5A, LLGL1, SERPINE1, S100A4, TRIM21, TGFA, TIMP2, CARD8, CRISPLD2, MIR18A, MIR4739

Disease: Thickening of pleura
UMLS: C0264545
